Organism: Rattus norvegicus
Source: Gene Ontology annotations
Aspect: biological process
Evidence codes: IBA biological aspect of ancestor; IEA electronic annotation; IMP mutant phenotype; ISO sequence orthology; ISS sequence or structural similarity

Genes annotated directly (15):
- Casp8 (caspase 8): acts upstream of or within, ISO | involved in, IBA; IEA; ISO
- Cflar (CASP8 and FADD-like apoptosis regulator): involved in, IBA
- Tradd (TNFRSF1A-associated via death domain): involved in, IEA
- Fas (Fas cell surface death receptor): acts upstream of or within, ISO | involved in, ISO
- Ddx47 (DEAD-box helicase 47): involved in, IEA; ISO
- Dele1 (DAP3 binding cell death enhancer 1): involved in, ISS; IEA; ISO
- Gabarap (GABA type A receptor-associated protein): involved in, ISS; ISO
- Tnfrsf10b (TNF receptor superfamily member 10b): involved in, IMP PMID:19934367
- Dedd (death effector domain-containing): acts upstream of or within, ISO | involved in, IBA
- Casp8ap2 (caspase 8 associated protein 2): acts upstream of or within, ISO | involved in, IBA; IEA; ISO
- Fadd (Fas associated via death domain): involved in, IEA; ISO
- Tnf (tumor necrosis factor): acts upstream of or within, ISO | involved in, IBA; IEA; ISO
- Dedd2 (death effector domain containing 2): involved in, IBA; IEA; ISO
- Bloc1s2 (biogenesis of lysosomal organelles complex-1, subunit 2): involved in, ISO; ISS PMID:18188704
- Faslg (Fas ligand): acts upstream of or within, ISO | involved in, IMP PMID:16689665; IBA; IEA; ISO

Genes annotated directly: involved in, ISO (6):
Dab2ip, Daxx, Ddx3x, Il18, Moap1, Ngf

Genes annotated directly: acts upstream of or within, ISO (10):
- Pidd1 (p53-induced death domain protein 1)
- Pik3r1 (phosphoinositide-3-kinase regulatory subunit 1)
- Dapk1 (death associated protein kinase 1)
- Bcl2 (BCL2, apoptosis regulator)
- Bad (BCL2-associated agonist of cell death)
- Nf1 (neurofibromin 1)
- Rock2 (Rho-associated coiled-coil containing protein kinase 2)
- Bax (BCL2 associated X, apoptosis regulator)
- Bex3 (brain expressed X-linked 3)
- Bag3 (BAG cochaperone 3)

Further genes annotated to more specific terms (4):
Prnp, Spi1, Tnfsf10, Zdhhc3

GO term: extrinsic apoptotic signaling pathway via death domain receptors
The series of molecular signals in which a signal is conveyed from the cell surface to trigger the apoptotic death of a cell. The pathway starts with a ligand binding to a death domain receptor on the cell surface, and ends when the execution phase of apoptosis is triggered.
Identifier: GO:0008625
Synonyms: induction of apoptosis via death receptors
Parent terms: is a extrinsic apoptotic signaling pathway
Child terms with annotated genes: TRAIL-activated apoptotic signaling pathway (8)
